# borate transport

Organism: Macaca mulatta
Source: Gene Ontology annotations
Aspect: biological process
Evidence codes: IEA electronic annotation

The directed movement of borate into, out of or within a cell, or between cells, by means of some agent such as a transporter or pore. Borate is the anion (BO3)3-; boron is a group 13 element, with properties which are borderline between metals and non-metals.

Genes annotated directly (1):
- SLC4A11 (solute carrier family 4 member 11): involved in, IEA

Identifier: GO:0046713
Parent terms: is a inorganic anion transport
